GO term: calcium import into the mitochondrion
Species: Canis lupus familiaris
Database: Gene Ontology annotations
Description: A process in which a calcium ion (Ca2+) is transported from the cytosol into the mitochondrial matrix.
Identifier: GO:0036444
Synonyms: calcium ion transmembrane import into mitochondrion; mitochondrial calcium uptake
Parent terms: is a mitochondrial calcium ion transmembrane transport
Aspect: biological process
Evidence codes: IBA biological aspect of ancestor; IEA electronic annotation; ISS sequence or structural similarity

Genes annotated directly (5):
- SLC25A23 (solute carrier family 25 member 23): involved in, IEA
- HSPA9 (heat shock protein family A (Hsp70) member 9): involved in, ISS
- AFG3L2 (AFG3 like matrix AAA peptidase subunit 2): involved in, IEA
- SMDT1 (single-pass membrane protein with aspartate rich tail 1): involved in, IEA; IBA
- MAIP1 (matrix AAA peptidase interacting protein 1): involved in, IEA

Genes annotated directly: involved in, IBA; IEA (7):
A0A8I3MUS1 MCU MCUB MCUR1 MICU1 MICU2 MICU3
